# NAGK

Organism: Homo sapiens
Source: miEAA, NPInter mature

microRNAs (70):
hsa-miR-106a-3p, hsa-miR-106b-3p, hsa-miR-1197, hsa-miR-1237-3p, hsa-miR-1256, hsa-miR-127-5p, hsa-miR-129-2-3p, hsa-miR-130a-3p, hsa-miR-130b-3p, hsa-miR-133b, hsa-miR-142-3p, hsa-miR-146b-5p, hsa-miR-1471, hsa-miR-181a-2-3p, hsa-miR-18a-3p, hsa-miR-18b-5p, hsa-miR-20a-3p, hsa-miR-20b-3p, hsa-miR-214-5p, hsa-miR-22-3p, hsa-miR-221-3p, hsa-miR-222-3p, hsa-miR-224-3p, hsa-miR-2355-5p, hsa-miR-297,
hsa-miR-301a-3p, hsa-miR-301b-3p, hsa-miR-302a-3p, hsa-miR-302b-3p, hsa-miR-302d-3p, hsa-miR-302e, hsa-miR-3130-3p, hsa-miR-3182, hsa-miR-328-3p, hsa-miR-331-3p, hsa-miR-335-3p, hsa-miR-339-5p, hsa-miR-33a-3p, hsa-miR-33b-3p, hsa-miR-346, hsa-miR-363-3p, hsa-miR-3666, hsa-miR-370-3p, hsa-miR-372-3p, hsa-miR-373-3p, hsa-miR-423-5p, hsa-miR-4268, hsa-miR-4288, hsa-miR-4295, hsa-miR-4297,
hsa-miR-4307, hsa-miR-4429, hsa-miR-454-3p, hsa-miR-486-3p, hsa-miR-519d-3p, hsa-miR-520a-5p, hsa-miR-520b-3p, hsa-miR-520c-3p, hsa-miR-520d-5p, hsa-miR-520e-3p, hsa-miR-526b-3p, hsa-miR-548p, hsa-miR-548u, hsa-miR-5590-3p, hsa-miR-608, hsa-miR-632, hsa-miR-643, hsa-miR-6893-3p, hsa-miR-877-3p, hsa-miR-93-3p
